hypertension
Homo sapiens, Harmonizome dataset HPO Gene-Disease Associations

Persistently high systemic arterial BLOOD PRESSURE. Based on multiple readings (BLOOD PRESSURE DETERMINATION), hypertension is currently defined as when SYSTOLIC PRESSURE is consistently greater than 140 mm Hg or when DIASTOLIC PRESSURE is consistently 90 mm Hg or more. (Experimental Factor Ontology, EFO_0000537)

Link: http://compbio.charite.de/hpoweb/showterm?id=HP:0000822
Set type: phenotype
Association: gene-phenotype associations by mapping disease genes to disease phenotypes
Measurement: association by data aggregation

Genes (203):
SSTR5, CYP17A1, APOA1, BBIP1, PDE8B, BBS5, TBL2, THPO, NPHP1, PRKAR1A, MT-TE, GLA, INPP5E, TTC8, MT-ND4, FBN1, COL4A3, BAZ1B, MT-TF, FGA, EDA, CTNS, SMAD4, WNK4, XPNPEP3,
CBS, PKHD1, SH2B3, CAV1, ARL6, AIP, MT-TK, SLC52A2, BBS7, G6PC1, ARHGAP31, KCTD1, BBS10, SERPINA6, KLHL3, SDHD, FMR1, MAFB, SDCCAG8, CYP11B1, WNK1, GTF2I, VANGL1, GUCY1A1, SCNN1G,
CACNA1D, BBS1, EOGT, HLA-DRB1, COL5A1, LMX1B, ARVCF, MT-TL1, ERCC6, NPHP3, CYP21A2, FN1, HGD, NME1, MPL, MT-TQ, DOCK6, MKS1, MT-ND1, LYZ, GNAS, RFC2, BBS4, IRF5, MT-TW,
MT-ND5, CALR, MT-CO1, KCNJ5, HSD11B2, COL4A5, ABCC6, WT1, PTGIS, PRKACA, PAX2, NOD2, LZTFL1, SDHB, DGUOK, ERCC4, ELP1, CCN2, RPGRIP1L, RBPJ, PRTN3, CLIP2, NR3C2, CCR6, HMBS,
WDPCP, HLA-DPB1, IQCB1, GTF2IRD1, CC2D2A, BMPR2, TMEM237, GP1BB, EDA2R, SDHC, OFD1, COL5A2, NF1, LRIG2, MT-CO3, BBS12, ENPP1, PPP1R3A, CEP290, CUL3, MUC1, MT-CO2, IDUA, ELN, ERCC8,
F5, MT-TS1, BBS2, AVPR2, POU6F2, ENG, SLC2A10, FUZ, MT-TH, TJP2, UTP4, CD2AP, ADA2, PTPN22, TBX1, CLDN1, NR3C1, LAMB2, MT-ND6, COL4A4, COL1A1, NPHP4, IFT27, PPARG, TRIM32,
ARMC5, FGFR2, GDF2, TET2, H19, UFD1, MT-TS2, LEMD3, COMT, MLX, SMARCAL1, VHL, PNMT, AGTR1, HPSE2, PLIN1, IL12B, LIMK1, SLC37A4, TNFRSF11B, NOTCH3, TMEM67, CPOX, COL3A1, SCNN1B,
SLC52A3, FMO3, CEP164, FGFR3, RET, HIRA, MKKS, ITGA8, PDE11A, PIGM, AKT2, FOXF1, ACVRL1, HLA-B, KIF1B, DYRK1B, WRN, NOTCH1, CTLA4, GBE1, PRPS1, MYH9, LMNA, DIS3L2, JAK2,
ALMS1, BBS9, INVS
